Organism: Pseudomonas aeruginosa PAO1
Source: iModulonDB, dataset precise364
Method: independent component analysis of an RNA expression compendium
Expression variance explained: 0.41%

Member genes:
- pqsA (PA0996): anthranilate--CoA ligase [Lipid transport and metabolism]
- pqsB (PA0997): hypothetical protein [Lipid transport and metabolism]
- pqsC (PA0998): hypothetical protein [Lipid transport and metabolism]
- pqsD (PA0999): 3-oxoacyl-ACP synthase [Lipid transport and metabolism]
- pqsE (PA1000): thioesterase PqsE [Function unknown]
- phnA (PA1001): anthranilate synthase component I [Amino acid transport and metabolism]
- phnB (PA1002): anthranilate synthase component II [Amino acid transport and metabolism]

iModulon: MvfR iModulon
Regulator: MvfR
Function: PQS signalling
Category: Miscellaneous Metabolism
Overlap with the known regulon: precision 100%, recall 64%
